Organism: Homo sapiens
Source: Probes & Drugs

Targets (17):
- ABCB11 (ATP binding cassette subfamily B member 11): biochemical pActivity 4.36
- ADORA3 (adenosine A3 receptor): biochemical pActivity 4.54
- ADRA1A (adrenoceptor alpha 1A): cellular pActivity 5.96
- ADRB1 (adrenoceptor beta 1): biochemical pActivity 5.0
- ADRB2 (adrenoceptor beta 2): agonist; biochemical pActivity 9.4; cellular pActivity 8.24; drug target
- DRD1 (dopamine receptor D1): cellular pActivity 5.66
- GHSR (growth hormone secretagogue receptor): biochemical pActivity 4.89
- HTR2A (5-hydroxytryptamine receptor 2A): cellular pActivity 4.64
- MC3R (melanocortin 3 receptor): biochemical pActivity 4.58
- MLNR (motilin receptor): biochemical pActivity 4.85
- NR1I2 (nuclear receptor subfamily 1 group I member 2): biochemical pActivity 4.72
- PDE4D (phosphodiesterase 4D): biochemical pActivity 4.75
- PTGS2 (prostaglandin-endoperoxide synthase 2): biochemical pActivity 4.55
- SCN5A (sodium voltage-gated channel alpha subunit 5): cellular pActivity 5.3
- SLC6A2 (solute carrier family 6 member 2): biochemical pActivity 4.64
- SLC6A3 (solute carrier family 6 member 3): biochemical pActivity 5.17
- SLC6A4 (solute carrier family 6 member 4): biochemical pActivity 5.55

Compound: VILANTEROL
